Organism: Rattus norvegicus
Source: Gene Ontology annotations
Aspect: biological process
Evidence codes: IBA biological aspect of ancestor; IDA direct assay; IEA electronic annotation; ISO sequence orthology; ISS sequence or structural similarity

Genes annotated directly (10):
- Abcg2 (ATP binding cassette subfamily G member 2): acts upstream of or within, ISO
- Arl1 (ARF like GTPase 1): involved in, ISS; ISO
- As3mt (arsenite methyltransferase): involved in, IDA PMID:11790780; IBA; ISO
- Cyp1a1 (cytochrome P450, family 1, subfamily a, polypeptide 1): acts upstream of or within, ISO | involved in, IBA
- Cyp1a2 (cytochrome P450, family 1, subfamily a, polypeptide 2): acts upstream of or within, ISO | involved in, IBA
- Cyp1b1 (cytochrome P450, family 1, subfamily b, polypeptide 1): acts upstream of or within, ISO | involved in, IBA
- Fmo1 (flavin containing dimethylaniline monoxygenase 1): involved in, IEA; ISO
- Fmo2 (flavin containing dimethylaniline monoxygenase 2): involved in, ISO
- Hemk2 (HemK methyltransferase 2, ETF1 glutamine and histone H4 lysine): involved in, ISO
- Pam (peptidylglycine alpha-amidating monooxygenase): involved in, IDA PMID:12721493

Further genes annotated to more specific terms (7):
Akr7a2 Akr7a3 Cyp2ac1 Cyp2w1 Gsta3 Nfe2l2 Prkce

GO term: toxin metabolic process
The chemical reactions and pathways involving a toxin, a poisonous compound (typically a protein) that is produced by cells or organisms and that can cause disease when introduced into the body or tissues of an organism.
Identifier: GO:0009404
Synonyms: toxin metabolism
Parent terms: is a secondary metabolic process
Child terms with annotated genes: toxin biosynthetic process (1); toxin catabolic process (5); insecticide metabolic process (1); mycotoxin metabolic process (6)
